# PEPA

Organism: Homo sapiens
Source: Probes & Drugs

Targets (9):
- ALDH1A1 (aldehyde dehydrogenase 1 family member A1): biochemical pActivity 4.65
- CHRM1 (cholinergic receptor muscarinic 1): biochemical pActivity 5.82
- CYP1A2 (cytochrome P450 family 1 subfamily A member 2): biochemical pActivity 4.5
- CYP2C9 (cytochrome P450 family 2 subfamily C member 9): biochemical pActivity 4.5
- CYP3A4 (cytochrome P450 family 3 subfamily A member 4): biochemical pActivity 4.9
- HIF1A (hypoxia inducible factor 1 subunit alpha): biochemical pActivity 4.6
- HSD17B10 (hydroxysteroid 17-beta dehydrogenase 10): biochemical pActivity 4.4
- NFKB1 (nuclear factor kappa B subunit 1): biochemical pActivity 5.45
- PMP22 (peripheral myelin protein 22): biochemical pActivity 4.02
